# spot adherens junction

Organism: Macaca mulatta
Source: Gene Ontology annotations
Aspect: cellular component
Evidence codes: IEA electronic annotation

A small cell-cell adherens junction assembled during the cellularization stage of insect embyrogenesis; spot adherens junctions later fuse to form the zonula adherens.

Genes annotated directly (1):
- PGM5 (phosphoglucomutase 5): located in, IEA

Identifier: GO:0005914
Synonyms: punctum adherens
Parent terms: is a adherens junction
